Transcription factor: GFI1 (growth factor independent 1 transcriptional repressor)
Species: Homo sapiens
Database: ChEA3, ARCHS4 co-expression library
Content: the 300 genes whose expression follows the factor's most closely across public RNA-seq samples

Co-expressed genes (300):
TMEM71, RAB44, GOLGA8N, MPO, VAV1, SPN, GRK2, FUT4, PPP6R1, DHX36, EMB, NUP210, DOCK2, KCNAB2, MYO1G, AZU1, MYB, IKZF1, PTPN7, P2RY8, ARHGEF2, NRROS, FAM78A, PARVG, MEF2D,
ITGA4, STAT5A, SLC22A24, TSPOAP1, ITGAL, BAHCC1, SRGN, ARHGAP4, NCKAP1L, CLEC11A, FAM107B, MSN, MTHFR, APBB1IP, TMC8, MACROH2A1, GOLGA8J, MAN2B1, DOCK8, PRSS57, PRTN3, RASAL3, LCP1, RAC2, PLPPR3,
PTK2B, INPP5D, CEBPA, CSK, CORO1A, P2RY2, CARMIL2, ARHGAP30, ARHGEF1, FLT3, CCDC88B, PTPN6, GNA15, UNC13D, KLF13, WIPF1, SUN2, SF1, ARHGAP45, PIK3CG, ATP8B4, ATP2A3, PSD4, FNBP1, CEBPE,
TTC7A, TPT1, PIK3CD, LCP2, STING1, DENND3, CHST11, SLC17A9, DCAF15, AKNA, FMNL1, DEF6, RCSD1, HCLS1, RASGRP2, RAVER1, CIDEB, RASSF5, SLC75A1, NCF4, GMIP, GMFG, SH3BP1, POLE, BTK,
TYK2, DGKZ, NOP53, MFNG, RNASE2, BPI, KDM6B, CD7, GRK6, ZAP70, PTPRC, ETS1, FES, DIAPH1, ARHGEF6, LAIR1, PKN1, ELANE, BCL2, LRRC8C, ARHGDIB, NOP14, ELF1, CALR, ATOH1,
STK10, MAPKAPK3, DNM2, AK2, ADGRE5, PLCB2, TMC6, MTA2, FAM117A, LYST, FLI1, MBNL1, ACAP1, LYL1, CCDC88C, SH3KBP1, WAS, TGFB1, PRAM1, TIFAB, NOP9, CPSF1, ESYT2, IL21R, LMNB1,
HNRNPUL1, RPS6KA1, CYBA, RUNX1, TBC1D2B, ACTR2, ELF4, CBX1P3, LENG8, U2AF2, CARD9, SEMA4D, CYTIP, RNASE3, LIMD2, FBRS, PTPRCAP, TRABD, STK4, CPT1A, POLD1, MLLT6, CLASRP, KMT2D, HNRNPL,
NBEAL2, ADCY7, CD247, ATP13A1, MCAT, STAT5B, SEPTIN6, CITED4, DEFA4, COL9A2, IRF4, MYO9B, SASH3, EML3, PPAN-P2RY11, CD3E, DENND1C, PDE7A, AHRR, IL2RG, HDAC10, TCF7, IRAK3, SIPA1, STAT6,
CYTH1, TRAF1, FERMT3, LRCH4, DENND4B, SH2D2A, P4HB, CCDC97, LMO2, ADPGK, DOK3, LGALS9, ORAI2, SLC38A10, RNF166, CSNK1G2, UBTF, RIN3, NLRC3, SMCR8, GSDMD, SRRT, LAPTM5, IL2RB, HLA-A,
RAB27A, SYTL3, TBC1D10C, TRPM2, ACIN1, GRAMD4, CTDP1, POM121, MED12, SMAP2, ANKRD13D, KMT2B, SYK, ITGB2, PGGHG, MOB3A, TAP1, MYO15B, HLA-B, REXO1, DPP7, RPL29, GPSM3, CD6, PPP1R9B,
MCL1, IL17RA, PIEZO1, DPP3P1, TACC3, NXF3, SF3A1, LEF1, TNFSF14, IRF2BP2, DAZAP1, DOT1L, PTX4, LAT2, USP20, SATB1, HSH2D, TOPBP1, EDEM1, CD28, ITK, ABHD17A, MAN2A2, CD37, KDM2A,
LY75, DOCK10, PPP1R16B, ANP32A, SF3A2, BARX1, MAZ, ISY1-RAB43, RELT, CCND3, CAT, PPP1R27, CAPN15, CPSF7, PPTC7, KLF16, CTSG, TMEM259, MEPCE, CD38, CISH, PRRC2A, EEF1D, IGHVIII-67-2, NCKAP1
